# Floppy infant

Organism: Homo sapiens
Source: Human Phenotype Ontology gene annotations

Floppiness/hypotonia is defined as reduced resistance to passive movement of joints. Physical examination of floppy/hypotonic infants shows head lag, lack of shoulder and elbow muscle contraction on traction response, inability to tighten the shoulder girdle muscles (or slipping through) when held under the axillae, scarf sign (when the arm is pulled to the opposite side, the arm wraps around the neck with the elbow crossing midline), hyperdorsiflexion of the feet, easy apposition of the thumb against the forearm, feet touching the cheek with ease and without discomfort, frog leg position, and inverted U sign on ventral suspension (head, arms, and legs hanging down without elbow or knee flexion and the trunk rounded in a dome shape).

Genes with this phenotype in their diseases (205):
- AASS: Hyperlysinemia (ORPHA:2203, frequent)
- ACADS: Short chain acyl-CoA dehydrogenase deficiency (ORPHA:26792, frequent)
- ACADVL: Very long chain acyl-CoA dehydrogenase deficiency (ORPHA:26793, very rare)
- ADAR: Familial infantile bilateral striatal necrosis (ORPHA:225154, frequent)
- ADAT3: Intellectual disability-strabismus syndrome (ORPHA:363528, frequent)
- ADGRG1: Bilateral perisylvian polymicrogyria (ORPHA:98889, frequent)
- ADNP: Helsmoortel-Van der Aa syndrome (ORPHA:404448, frequent)
- AFG2A: Microcephaly-intellectual disability-sensorineural hearing loss-epilepsy-abnormal muscle tone syndrome (ORPHA:457351, frequent)
- AHCY: S-adenosylhomocysteine hydrolase deficiency (ORPHA:88618, frequent)
- ALG11: ALG11-CDG (ORPHA:280071, very frequent)
- ARID1A: Coffin-Siris syndrome (ORPHA:1465, frequent)
- ARID1B (AT-rich interaction domain 1B): Coffin-Siris syndrome (ORPHA:1465, frequent)
- ARID2: Coffin-Siris syndrome (ORPHA:1465, frequent)
- ARX: Early infantile developmental and epileptic encephalopathy (ORPHA:1934, frequent)
- ASAH1: Farber disease (ORPHA:333, frequent)
- ASXL3: Bainbridge-Ropers syndrome (ORPHA:352577, very frequent)
- ATP10A: Angelman syndrome due to imprinting defect in 15q11-q13 (ORPHA:411515, frequent)
- ATP6V0A2: Wrinkly skin syndrome (ORPHA:2834, very frequent); Autosomal recessive cutis laxa type 2, classic type (ORPHA:357074, very frequent)
- ATP6V1A: Autosomal recessive cutis laxa type 2, classic type (ORPHA:357074, very frequent)
- ATP6V1B2: Zimmermann-Laband syndrome (ORPHA:3473, occasional); DOORS syndrome (ORPHA:79500, frequent)
- ATP6V1E1 (ATPase H+ transporting V1 subunit E1): Autosomal recessive cutis laxa type 2, classic type (ORPHA:357074, very frequent)
- ATRX: alpha-thalassemia/impaired intellectual development syndrome, X-linked (OMIM:301040); intellectual disability-hypotonic facies syndrome, X-linked, 1 (OMIM:309580)
- B4GALT1: B4GALT1-CDG (ORPHA:79332, very frequent)
- BMP2: short stature, facial dysmorphism, and skeletal anomalies with or without cardiac anomalies 1 (OMIM:617877, very rare)
- CACNA1E: Early infantile developmental and epileptic encephalopathy (ORPHA:1934, frequent)
- CASK: X-linked intellectual disability, Najm type (ORPHA:163937, frequent); Early infantile developmental and epileptic encephalopathy (ORPHA:1934, frequent)
- CDC42: Takenouchi-Kosaki syndrome (ORPHA:487796, occasional)
- CDKL5: Early infantile developmental and epileptic encephalopathy (ORPHA:1934, frequent)
- CDON (cell adhesion associated, oncogene regulated): Midline interhemispheric variant of holoprosencephaly (ORPHA:93926, frequent); Lobar holoprosencephaly (ORPHA:93924, occasional); Alobar holoprosencephaly (ORPHA:93925, frequent); 1 more
- CLCN4: CLCN4-related X-linked intellectual disability syndrome (ORPHA:485350, occasional)
- CLTCL1: Congenital insensitivity to pain with severe intellectual disability (ORPHA:453510, occasional)
- COG5: COG5-CDG (ORPHA:263487, very frequent)
- COG8: COG8-congenital disorder of glycosylation (OMIM:611182, 4/4); COG8-CDG (ORPHA:95428, frequent)
- COL5A1: Ehlers-Danlos syndrome, classic type, 1 (OMIM:130000)
- CPE: BDV syndrome (OMIM:619326, 2/3)
- CRIPTO: Midline interhemispheric variant of holoprosencephaly (ORPHA:93926, frequent); Lobar holoprosencephaly (ORPHA:93924, occasional); Alobar holoprosencephaly (ORPHA:93925, frequent); 1 more
- CWF19L1: Autosomal recessive cerebellar ataxia due to CWF19L1 deficiency (ORPHA:453521, frequent)
- DAG1: Muscle-eye-brain disease with bilateral multicystic leucodystrophy (ORPHA:370997, frequent)
- DCHS1: Cerebrofacioarticular syndrome (ORPHA:314679, very frequent)
- DEAF1: Intellectual disability-epilepsy-extrapyramidal syndrome (ORPHA:468620, frequent)
- DISP1: Midline interhemispheric variant of holoprosencephaly (ORPHA:93926, frequent); Lobar holoprosencephaly (ORPHA:93924, occasional); Alobar holoprosencephaly (ORPHA:93925, frequent); 1 more
- DLK1: Temple syndrome due to paternal 14q32.2 hypomethylation (ORPHA:254531, occasional)
- DLL1 (delta like canonical Notch ligand 1): Midline interhemispheric variant of holoprosencephaly (ORPHA:93926, frequent); Lobar holoprosencephaly (ORPHA:93924, occasional); Alobar holoprosencephaly (ORPHA:93925, frequent); 1 more
- DMXL2: Early infantile developmental and epileptic encephalopathy (ORPHA:1934, frequent)
- DNMT3A: Tatton-Brown-Rahman syndrome (ORPHA:404443, frequent)
- DOLK: DK1-CDG (ORPHA:91131, occasional)
- DPAGT1: DPAGT1-CDG (ORPHA:86309, frequent)
- DPF2: Coffin-Siris syndrome (ORPHA:1465, frequent)
- DPM1: DPM1-CDG (ORPHA:79322, very frequent)
- DPYD: Dihydropyrimidine dehydrogenase deficiency (ORPHA:1675, frequent)
- DST: lethal congenital contracture syndrome 12 (OMIM:621511, 1/1)
- EBF3: Distal deletion 10q syndrome (ORPHA:96148, frequent); hypotonia, ataxia, and delayed development syndrome (OMIM:617330, 5/13)
- ERMARD (ER membrane associated RNA degradation): 6q terminal deletion syndrome (ORPHA:75857, very frequent)
- FAT4: Cerebrofacioarticular syndrome (ORPHA:314679, very frequent)
- FGF8: Midline interhemispheric variant of holoprosencephaly (ORPHA:93926, frequent); Lobar holoprosencephaly (ORPHA:93924, occasional); Alobar holoprosencephaly (ORPHA:93925, frequent); 1 more
- FGFR1: Lobar holoprosencephaly (ORPHA:93924, occasional); Semilobar holoprosencephaly (ORPHA:220386, frequent)
- FGFR3 (fibroblast growth factor receptor 3): Achondroplasia (ORPHA:15, frequent); achondroplasia (OMIM:100800)
- FKRP (fukutin related protein): Congenital muscular dystrophy with intellectual disability (ORPHA:370968, very frequent)
- FOXH1: Midline interhemispheric variant of holoprosencephaly (ORPHA:93926, frequent); Lobar holoprosencephaly (ORPHA:93924, occasional); Alobar holoprosencephaly (ORPHA:93925, frequent); 1 more
- GAA: Glycogen storage disease due to acid maltase deficiency, infantile onset (ORPHA:308552, very frequent)
- GABRA1 (gamma-aminobutyric acid type A receptor subunit alpha1): Dravet syndrome (ORPHA:33069, occasional)
- GABRG2: Dravet syndrome (ORPHA:33069, occasional)
- GAMT: guanidinoacetate methyltransferase deficiency (OMIM:612736)
- GAS1: Midline interhemispheric variant of holoprosencephaly (ORPHA:93926, frequent); Lobar holoprosencephaly (ORPHA:93924, occasional); Alobar holoprosencephaly (ORPHA:93925, frequent); 1 more
- GATAD2B: Severe intellectual disability-poor language-strabismus-grimacing face-long fingers syndrome (ORPHA:363686, frequent)
- GLB1: GM1 gangliosidosis type 1 (ORPHA:79255, very frequent)
- GLI2: Midline interhemispheric variant of holoprosencephaly (ORPHA:93926, frequent); Lobar holoprosencephaly (ORPHA:93924, occasional); Alobar holoprosencephaly (ORPHA:93925, frequent); 1 more
- GLYCTK: D-glyceric aciduria (ORPHA:941, frequent)
- GMPPB: Congenital muscular dystrophy with intellectual disability (ORPHA:370968, very frequent)
- GNAO1: Early infantile developmental and epileptic encephalopathy (ORPHA:1934, frequent)
- GNB1: Global developmental delay-neuro-ophthalmological abnormalities-seizures-intellectual disability syndrome (ORPHA:488613, occasional)
- GRIN1: Early infantile developmental and epileptic encephalopathy (ORPHA:1934, frequent)
- GRIN2A: Early-onset epileptic encephalopathy and intellectual disability due to GRIN2A mutation (ORPHA:289266, frequent)
- GRM7: Early infantile developmental and epileptic encephalopathy (ORPHA:1934, frequent)
- GTPBP3: Combined oxidative phosphorylation defect type 23 (ORPHA:444013, frequent)
- H19: Silver-Russell syndrome due to 11p15 microduplication (ORPHA:231144, occasional)
- H4C5 (H4 clustered histone 5): Tessadori-Van Haaften neurodevelopmental syndrome 3 (OMIM:619950, 1/17)
- IARS2: Leigh syndrome (ORPHA:506, very frequent)
- IGF2: Silver-Russell syndrome due to 11p15 microduplication (ORPHA:231144, occasional)
- ITCH: Syndromic multisystem autoimmune disease due to Itch deficiency (ORPHA:228426, frequent)
- KCNA1: Early infantile developmental and epileptic encephalopathy (ORPHA:1934, frequent)
- KCNH1: Zimmermann-Laband syndrome (ORPHA:3473, occasional)
- KCNJ11: Autosomal recessive hyperinsulinism due to Kir6.2 deficiency (ORPHA:79644, occasional)
- KCNN3 (potassium calcium-activated channel subfamily N member 3): Zimmermann-Laband syndrome (ORPHA:3473, occasional)
- KDM6A: Kabuki syndrome (ORPHA:2322, frequent)
- KDM6B: neurodevelopmental disorder with coarse facies and mild distal skeletal abnormalities (OMIM:618505, 1/1)
- KIF15: 21q22.11q22.12 microdeletion syndrome (ORPHA:261323, occasional)
- KMT2D: Kabuki syndrome (ORPHA:2322, frequent)
- LARGE1: Congenital muscular dystrophy with intellectual disability (ORPHA:370968, very frequent)
- LGI1: Early infantile developmental and epileptic encephalopathy (ORPHA:1934, frequent)
- LRP5: Osteoporosis-pseudoglioma syndrome (ORPHA:2788, frequent)
- MAF: Aymé-Gripp syndrome (ORPHA:1272, frequent)
- MAGEL2: Schaaf-Yang syndrome (ORPHA:398069, very frequent)
- MAN1B1: MAN1B1-CDG (ORPHA:397941, very frequent)
- MDGA2: developmental and epileptic encephalopathy 122 (OMIM:621608, 1/1)
- MECP2: Rett syndrome (ORPHA:778, occasional); intellectual developmental disorder, X-linked, syndromic, Lubs type (OMIM:300260, 7/7)
- MED12: Blepharophimosis-intellectual disability syndrome, MKB type (ORPHA:293707, frequent)
- MEG3 (maternally expressed 3): Temple syndrome due to paternal 14q32.2 hypomethylation (ORPHA:254531, occasional)
- MOGS: MOGS-CDG (ORPHA:79330, frequent)
- MPDU1: MPDU1-CDG (ORPHA:79323, frequent)
- MT-ATP6: Mitochondrial DNA-associated Leigh syndrome (ORPHA:255210, frequent); Familial infantile bilateral striatal necrosis (ORPHA:225154, frequent)
- MT-ND1: Mitochondrial DNA-associated Leigh syndrome (ORPHA:255210, frequent)
- MT-ND2: Mitochondrial DNA-associated Leigh syndrome (ORPHA:255210, frequent)
- MT-ND3: Mitochondrial DNA-associated Leigh syndrome (ORPHA:255210, frequent)
- MT-ND4: Mitochondrial DNA-associated Leigh syndrome (ORPHA:255210, frequent)
- MT-ND5: Mitochondrial DNA-associated Leigh syndrome (ORPHA:255210, frequent)
- MT-ND6: Mitochondrial DNA-associated Leigh syndrome (ORPHA:255210, frequent)
- MT-TK: Mitochondrial DNA-associated Leigh syndrome (ORPHA:255210, frequent)
- MT-TL1: Mitochondrial DNA-associated Leigh syndrome (ORPHA:255210, frequent); Hypertrophic cardiomyopathy with kidney anomalies due to mitochondrial DNA mutation (ORPHA:324525, frequent)
- MT-TV: Mitochondrial DNA-associated Leigh syndrome (ORPHA:255210, frequent)
- MT-TW: Mitochondrial DNA-associated Leigh syndrome (ORPHA:255210, frequent)
- MTRFR: Combined oxidative phosphorylation defect type 7 (ORPHA:254930, occasional)
- MYT1L: MYT1L-related developmental delay-intellectual disability-obesity syndrome (ORPHA:647799, frequent)
- NACC1: Severe neurodevelopmental disorder with feeding difficulties-stereotypic hand movement-bilateral cataract (ORPHA:500545, very frequent)
- NAGS: Hyperammonemia due to N-acetylglutamate synthase deficiency (ORPHA:927, frequent)
- NEK1: Orofaciodigital syndrome type 2 (ORPHA:2751, occasional)
- NEU1: Juvenile sialidosis type 2 (ORPHA:93399, frequent)
- NEUROD2 (neuronal differentiation 2): Early infantile developmental and epileptic encephalopathy (ORPHA:1934, frequent)
- NKX2-1 (NK2 homeobox 1): Brain-lung-thyroid syndrome (ORPHA:209905, frequent)
- NODAL: Midline interhemispheric variant of holoprosencephaly (ORPHA:93926, frequent); Lobar holoprosencephaly (ORPHA:93924, occasional); Alobar holoprosencephaly (ORPHA:93925, frequent); 1 more
- NTNG2 (netrin G2): neurodevelopmental disorder with behavioral abnormalities, absent speech, and hypotonia (OMIM:618718, 14/16)
- NUP54: Familial infantile bilateral striatal necrosis (ORPHA:225154, frequent)
- NUP62: Familial infantile bilateral striatal necrosis (ORPHA:225154, frequent)
- OCA2: Angelman syndrome due to maternal 15q11q13 deletion (ORPHA:98794, frequent)
- OPLAH: 5-oxoprolinase deficiency (ORPHA:33572, occasional)
- PACS1: Schuurs-Hoeijmakers syndrome (ORPHA:329224, frequent)
- PCDH19: Dravet syndrome (ORPHA:33069, occasional)
- PEX13: peroxisome biogenesis disorder 11A (Zellweger) (OMIM:614883)
- PGAP2: Hyperphosphatasia-intellectual disability syndrome (ORPHA:247262, very frequent)
- PGAP3: Hyperphosphatasia-intellectual disability syndrome (ORPHA:247262, very frequent)
- PI4KA: Bilateral perisylvian polymicrogyria (ORPHA:98889, frequent)
- PIGL: Hyperphosphatasia-intellectual disability syndrome (ORPHA:247262, very frequent)
- PIGO: Hyperphosphatasia-intellectual disability syndrome (ORPHA:247262, very frequent)
- PIGP: Early infantile developmental and epileptic encephalopathy (ORPHA:1934, frequent)
- PIGQ: developmental and epileptic encephalopathy, 77 (OMIM:618548, 1/1); Early infantile developmental and epileptic encephalopathy (ORPHA:1934, frequent)
- PIGV: Hyperphosphatasia-intellectual disability syndrome (ORPHA:247262, very frequent)
- PIGW: Hyperphosphatasia-intellectual disability syndrome (ORPHA:247262, very frequent)
- PIGY: Hyperphosphatasia-intellectual disability syndrome (ORPHA:247262, very frequent)
- PLCH1: Alobar holoprosencephaly (ORPHA:93925, frequent)
- PNKP: Early infantile developmental and epileptic encephalopathy (ORPHA:1934, frequent)
- POGZ: White-Sutton syndrome (ORPHA:468678, frequent)
- POMT1: Congenital muscular dystrophy with intellectual disability (ORPHA:370968, very frequent)
- POMT2 (protein O-mannosyltransferase 2): Congenital muscular dystrophy with intellectual disability (ORPHA:370968, very frequent)
- PPP2R5C (protein phosphatase 2 regulatory subunit B'gamma): Houge-Janssens syndrome 4 (OMIM:621185, 2/20)
- PRDM5: Brittle cornea syndrome (ORPHA:90354, occasional)
- PRMT7: Short stature-brachydactyly-obesity-global developmental delay syndrome (ORPHA:464288, very frequent)
- PTCH1: Midline interhemispheric variant of holoprosencephaly (ORPHA:93926, frequent); Lobar holoprosencephaly (ORPHA:93924, occasional); Alobar holoprosencephaly (ORPHA:93925, frequent); 1 more
- RAC1: Microcephaly-corpus callosum and cerebellar vermis hypoplasia-facial dysmorphism-intellectual disability syndrome (ORPHA:500159, frequent)
- RAI1: PMP22-RAI1 contiguous gene duplication syndrome (ORPHA:477817, very frequent)
- RHOBTB2 (Rho related BTB domain containing 2): Early infantile developmental and epileptic encephalopathy (ORPHA:1934, frequent)
- RPL10: X-linked intellectual disability-cerebellar hypoplasia-spondylo-epiphyseal dysplasia syndrome (ORPHA:459070, frequent)
- RTL1: Temple syndrome due to paternal 14q32.2 hypomethylation (ORPHA:254531, occasional)
- SARDH: Sarcosinemia (ORPHA:3129, occasional)
- SATB2: SATB2-associated syndrome due to a pathogenic variant (ORPHA:576283, frequent)
- SCN1A: Dravet syndrome (ORPHA:33069, occasional)
- SCN1B: Dravet syndrome (ORPHA:33069, occasional); Early infantile developmental and epileptic encephalopathy (ORPHA:1934, frequent)
- SCN2A: Dravet syndrome (ORPHA:33069, occasional); Early infantile developmental and epileptic encephalopathy (ORPHA:1934, frequent)
- SCN9A: Dravet syndrome (ORPHA:33069, occasional)
- SHH: Midline interhemispheric variant of holoprosencephaly (ORPHA:93926, frequent); Lobar holoprosencephaly (ORPHA:93924, occasional); Alobar holoprosencephaly (ORPHA:93925, frequent); 1 more
- SIAH1: Buratti-Harel syndrome (OMIM:619314, 5/5)
- SIK1: Early infantile developmental and epileptic encephalopathy (ORPHA:1934, frequent)
- SIM1: SIM1-related Prader-Willi-like syndrome (ORPHA:398079, very frequent)
- SIX3: Midline interhemispheric variant of holoprosencephaly (ORPHA:93926, frequent); Lobar holoprosencephaly (ORPHA:93924, occasional); Alobar holoprosencephaly (ORPHA:93925, frequent); 1 more
- SLC19A3: Infantile spasms-psychomotor retardation-progressive brain atrophy-basal ganglia disease syndrome (ORPHA:263410, occasional)
- SLC25A22 (solute carrier family 25 member 22): Early infantile developmental and epileptic encephalopathy (ORPHA:1934, frequent)
- SLC32A1: Early infantile developmental and epileptic encephalopathy (ORPHA:1934, frequent)
- SLC35A2: SLC35A2-CDG (ORPHA:356961, very frequent)
- SLC7A7: Lysinuric protein intolerance (ORPHA:470, frequent)
- SMARCA4: Coffin-Siris syndrome (ORPHA:1465, frequent)
- SMARCB1: Coffin-Siris syndrome (ORPHA:1465, frequent)
- SMARCC2: Coffin-Siris syndrome (ORPHA:1465, frequent)
- SMARCD1: Coffin-Siris syndrome (ORPHA:1465, frequent)
- SMARCE1: Coffin-Siris syndrome (ORPHA:1465, frequent)
- SMC1A: Semilobar holoprosencephaly (ORPHA:220386, frequent)
- SMS: X-linked intellectual disability, Snyder type (ORPHA:3063, frequent)
- SNRPN: Angelman syndrome due to imprinting defect in 15q11-q13 (ORPHA:411515, frequent)
- SON: ZTTK syndrome (ORPHA:500150, frequent)
- SOX11: Coffin-Siris syndrome (ORPHA:1465, frequent)
- SOX4: Coffin-Siris syndrome (ORPHA:1465, frequent)
- SRD5A3: SRD5A3-CDG (ORPHA:324737, frequent)
- SRPX2: Bilateral perisylvian polymicrogyria (ORPHA:98889, frequent)
- STAG2: Alobar holoprosencephaly (ORPHA:93925, frequent); Semilobar holoprosencephaly (ORPHA:220386, frequent)
- STIL: Midline interhemispheric variant of holoprosencephaly (ORPHA:93926, frequent); Lobar holoprosencephaly (ORPHA:93924, occasional); Alobar holoprosencephaly (ORPHA:93925, frequent); 1 more
- SUCLG1: mitochondrial DNA depletion syndrome 9 (OMIM:245400, 1/1); Fatal infantile lactic acidosis with methylmalonic aciduria (ORPHA:17, very frequent)
- SUOX: isolated sulfite oxidase deficiency (OMIM:272300)
- SYT1: Infantile hypotonia-oculomotor anomalies-hyperkinetic movements-developmental delay syndrome (ORPHA:522077, very frequent)
- TBC1D24 (TBC1 domain family member 24): DOORS syndrome (ORPHA:79500, frequent)
- TBCD: Early-onset progressive diffuse brain atrophy-microcephaly-muscle weakness-optic atrophy syndrome (ORPHA:496641, frequent)
- TELO2: TELO2-related intellectual disability-neurodevelopmental disorder (ORPHA:488642, frequent)
- TGIF1: Midline interhemispheric variant of holoprosencephaly (ORPHA:93926, frequent); Lobar holoprosencephaly (ORPHA:93924, occasional); Alobar holoprosencephaly (ORPHA:93925, frequent); 1 more
- TNNT1: nemaline myopathy 5C, autosomal dominant (OMIM:620389, 1/2)
- TRAPPC11: TRAPPC11-related limb-girdle muscular dystrophy R18 (ORPHA:369840, occasional); Intellectual disability-hyperkinetic movement-truncal ataxia syndrome (ORPHA:369847, occasional)
- TRIM8: Early infantile developmental and epileptic encephalopathy (ORPHA:1934, frequent)
- TRPS1: trichorhinophalangeal syndrome type I (OMIM:190350)
- TUBB2B: Polymicrogyria due to TUBB2B mutation (ORPHA:300573, occasional)
- UBA1: Infantile-onset X-linked spinal muscular atrophy (ORPHA:1145, frequent)
- UBE3A: Angelman syndrome due to maternal 15q11q13 deletion (ORPHA:98794, frequent); Angelman syndrome due to paternal uniparental disomy of chromosome 15 (ORPHA:98795, occasional); Angelman syndrome due to a point mutation (ORPHA:411511, frequent); 1 more
- UBTF: Childhood-onset motor and cognitive regression syndrome with extrapyramidal movement disorder (ORPHA:500180, occasional)
- UGT1A1: Crigler-Najjar syndrome type 1 (ORPHA:79234, very frequent)
- USP9X (ubiquitin specific peptidase 9 X-linked): X-linked female restricted facial dysmorphism-short stature-choanal atresia-intellectual disability (ORPHA:480880, frequent)
- WARS2: WARS2-related combined oxidative phosphorylation defect (ORPHA:572798, very frequent)
- WDR83OS: neurodevelopmental disorder with variable familial hypercholanemia (OMIM:621016, 1/9)
- ZEB2: Mowat-Wilson syndrome due to a ZEB2 point mutation (ORPHA:261552, frequent); Mowat-Wilson syndrome due to monosomy 2q22 (ORPHA:261537, frequent)
- ZIC2: Midline interhemispheric variant of holoprosencephaly (ORPHA:93926, frequent); Lobar holoprosencephaly (ORPHA:93924, occasional); Alobar holoprosencephaly (ORPHA:93925, frequent); 1 more
- ZNF469: Brittle cornea syndrome (ORPHA:90354, occasional)

Identifier: HP:0008947
Synonyms: Decreased muscle tone in infant; Hypotonia early; Hypotonia in infancy; Hypotonia, early; Infantile hypotonia; Infantile muscular hypotonia
Parent terms: is a Hypotonia
